# PD187147

Organism: Homo sapiens
Source: Probes & Drugs

Targets (4):
- HDAC1 (histone deacetylase 1): biochemical pActivity 4.52
- HDAC2 (histone deacetylase 2): biochemical pActivity 4.58
- HDAC6 (histone deacetylase 6): biochemical pActivity 5.37
- HDAC8 (histone deacetylase 8): biochemical pActivity 4.66
